HDG1 binding targets
Arabidopsis thaliana, Plant Cistrome DAP-seq (O'Malley et al. 2016)

Family: Homeobox
Product: homeodomain GLABROUS 1
GEO sample: GSM1925375
Assay: DAP-seq on PCR-amplified, unmethylated leaf genomic DNA
Peaks: 1700
Target rule: peak summit from 1,000 bp upstream to 200 bp downstream of the gene start

Genes with a peak near their start (715):
AT1G31720, AT2G46520, MAKR6, AT3G59068, AT1G18290, AT1G68250, AT4G17020, AT5G59100, AT3G04050, AT2G33710, AT3G15070, GPAT4, AT4G11940, AT4G39900, scpl28, AT3G01580, AT1G53430, AT5G24000, AT4G31640, DND1, AT4G11870, SMG7, CIP7, CYP86C1, MKP1,
AT1G64830, AT5G63230, AT1G19160, XTH6, INT2, AT3G22072, LTPG1, AT3G62940, AT5G10160, AT3G50695, BAM2, AT3G58940, AT3G27390, TBL25, AT4G40080, AT2G24693, AT3G15080, AT5G63250, ARF18, LHT1, AT4G31930, AT5G51770, TBL23, ABCG18, GRXS17,
AT1G19835, AT1G23201, AT1G29620, HB34, AT3G15720, AT5G07230, PFN2, AT4G38670, AT1G57780, AT3G62950, AT5G35605, AT1G79170, AT3G60780, HVA22E, AT5G44562, AT3G14540, URO, AT3G45940, AT2G21300, AT3G10300, AT4G34600, CYP78A5, AT5G16230, cPT5, AT3G52620,
AT5G63170, AT3G24460, AT1G77790, AT4G28780, AAP6, CDT1, AT5G07620, XTH16, AT3G60420, AT1G71320, AT5G61720, AT5G28720, AT5G39080, AT5G02170, AT2G04675, CERK1, MBD11, GRP2B, POK1, AT4G19420, AT1G51805, AT3G14520, PEL3, VSR2, AT4G35850,
AT5G38790, AT2G38970, AT1G80510, AT5G04020, AT2G13690, AT1G14460, AT2G23755, AT2G41090, AT4G15690, LHT7, AT1G79160, ACA11, AT1G52155, VAR1, AT1G62770, AT5G54400, AT2G33509, AT1G72240, AT1G27250, MLP168, AT5G22430, AT4G31660, AT1G48953, CRF10, CYP71A25,
AT5G24790, AT1G54410, AT3G52710, TMM, AT1G72350, AT3G23040, ROPGEF1, eIFiso4G2, AT1G20970, MIR163, MPK3, SFGH, AT1G64625, AT2G04920, AT5G20030, AT1G69420, AGL26, AT1G05970, MIF3, AT1G65920, RHB1A, GATL7, UGT84A1, AT3G21170, AT5G52150,
AT5G38910, CDPK1, RLK, PPI2, AT2G17600, AT2G32750, AT1G50630, AT2G43800, SWEET8, NPGR2, AT3G29000, AT4G36850, DGK7, AT2G17000, AT4G17080, AT1G67870, MYB34, AT5G36080, CIPK17, MYB117, AT4G36510, AT3G45638, NET1C, AT5G08200, IDD2,
AT5G54145, PAS1, SRT1, AT1G69550, AT2G28040, AT4G18970, LPPepsilon2, CYCA2;3, AT4G12490, PBRP, AT5G17820, MSR2, TPS8, AT1G20823, AT2G11852, AT3G61829, GATL3, IBS1, AT3G02880, AT4G29035, ATXR2, AT2G42930, AT5G56975, AT5G44710, AT3G58240,
HB-3, AT3G61947, AT5G18610, AT5G16240, AT1G47610, AT5G62560, AT1G35183, AT3G56310, AT3G60647, AT4G23000, PAH2, MAPKKK19, AT1G10747, BSMT1, AT5G49210, LEA18, AT5G52840, AT5G10310, AT1G35614, CRCK2, AT2G30220, RGP2, ABCC12, GTG1, AT5G22270,
GAE6, AT3G56370, AT3G06868, ECHIA, AT2G46040, UGT88A1, LCR72, HHP5, Cand3, AT2G31370, AT5G47980, AT4G18340, AT5G14210, AT1G77530, PLP9, AT1G17080, AT1G71450, ABCC11, AT1G61065, BBX12, CBL8, GILT, RRF, PHOS34, AT3G11320,
AT-HSFB2B, AT5G26890, AT5G66950, ACS5, AT4G15460, AT5G27606, AT1G43320, ZIFL2, AT1G33780, AT2G03310, AT3G60650, AT3G57960, PHT1;4, AT3G01590, AT1G08800, AT3G23850, MPK19, AT5G11650, AT2G03320, SEC, PGL34, AT4G29590, AT1G34770, AT1G70080, SHB,
AT1G14390, IOS1, ORP1C, ANAC087, GA20OX3, AT3G11860, AT3G08990, AT3G13594, AT3G59870, ALMT9, AT4G08630, AT4G13840, ILP1, CIPK4, AT4G19220, SUS1, UGT85A3, TRM21, LAC5, CYCD3;3, AT5G53100, AT5G13400, SMT2, AT3G10290, AT1G66460,
CLASP, AT4G04985, AT5G16235, GRF11, AT3G59170, AT4G29700, AT3G16970, AT1G18950, LNG1, AT1G67280, MAPKKK7, DPBF2, AT5G14410, RGE1, ACA2, AT5G65470, AT5G60090, AT3G13000, BASL, AGL72, AT1G43610, AT5G49200, AT1G63480, AT3G49900, AT1G35630,
AT4G32390, FAH1, OFP15, CYP705A3, AT1G04171, NET4A, BZS1, DHS1, AT1G66890, AT4G29033, AT4G13990, AT3G05470, AT1G13230, AT4G08530, AT3G50230, ABCC14, AT5G61560, HDA7, RPK2, AT3G45840, AT5G43420, LCR28, AT4G00130, AT1G09794, AGL16,
MYB76, AT5G07225, AT4G39700, PHT1;5, HDG2, AT1G58265, AT2G36325, AT1G14180, AT5G54350, AT1G58602, ARI9, AT1G34640, CYP79B3, CDS5, AT3G05727, AT5G36920, APC11, AT4G03811, AT4G21910, IAA33, AT2G28810, AT5G41071, AT5G64850, AT4G01455, AT4G02120,
AT5G46260, AT1G05990, AT1G23100, AT2G30810, GPDHC1, GH9C2, AT4G19940, AT3G14220, AT1G47470, STP4, AT2G20050, AT5G16040, AT5G38940, AT1G20370, PNM1, AT5G27770, AT1G14470, AT1G53635, AT5G05240, RNS1, AT1G75900, PAL4, AT4G12210, AT5G63087, NAPRT2,
AT3G61827, AT5G49215, AT2G24880, AT5G50410, NGA2, PPCK2, AT5G10020, AT1G76050, AT3G59680, AT3G55390, PRT6, AT3G61826, ADS2, AT5G24320, BCAT3, AT2G01023, AT5G60964, AT1G15400, AT1G54420, CYP79A2, ZW2, LHCB2.1, SCL13, AT3G60770, AT5G41761,
AT1G19620, MIR169c, AT1G61180, AT1G64840, PDF1, AT2G30820, ZFN2, AT5G02890, AT5G52750, AT1G76110, AT1G26773, AT1G77525, AT3G61290, EDA40, AT4G29600, BTS, CAT7, AMR1, AT1G32360, HLS1, AT2G02690, NAK, MIR407, AT3G05860, RLP44,
AT3G19055, AT5G39970, AT3G30580, AT3G27250, AT3G51010, AT1G76510, AT1G75717, AT3G15350, EMB3114, BRCC36A, STY46, AT3G23255, AT5G42840, SRF7, AT5G37790, AT5G10150, AT1G60130, AT2G35310, ADK1, EDS5, IRX15-L, AT3G07000, SBT1.3, ERF4, AT5G01075,
RGF6, AT1G66852, AT5G29050, ABAP1, ROPGEF5, AT2G33490, TSD2, RGF9, UPL7, AT4G23490, AT2G22930, AT2G24755, AT4G15040, AT1G32700, HYD1, CDC2, NF-YC6, AT5G17830, AT1G79150, CR4, AT3G42970, AT2G33630, AT1G65484, AT2G44410, AT3G59130,
GAE3, AT1G72410, ATSYTF, LCR81, CBSX4, AT2G22802, AT1G48960, AT5G17730, AT2G46160, AT3G60700, AT5G56390, AT1G16500, ACT9, ABIL1, AT1G68552, COBL6, AT5G17720, AT4G39670, AT2G08986, AT5G10340, ASL5, AT3G21770, MAPKKK20, AT5G63260, AT5G41180,
MAP70-2, NAC080, AT5G44705, AT3G24790, GSK1, AT5G14230, AT3G26910, RHD1, AT4G08555, bZIP75, SNRK2.5, AT5G62890, AT1G77800, SCRL19, AT2G04680, AGL48, SFH3, AT5G37620, AT2G25370, AT1G60783, NAC1, AT2G46050, CYP86A4, AT5G07330, AT3G62499,
AT1G57777, AT4G39970, AT3G50780, YSL5, ALDH3F1, BZIP60, MYB55, AT4G31340, AT1G65000, AT1G02960, AT5G44860, EP3, LBD8, EXPA9, AT2G19240, CYP97B3, AT1G32190, AT1G17310, RbcX1, AT2G39870, AT5G58830, AT1G62760, AT5G65480, HHP4, FLA13,
AT1G44940, TUA5, AT1G72510, DEG14, RKD4, LRL1, AT4G21060, CYP86A2, AT4G23740, AT2G39640, GRP23, AT5G45670, AT1G62220, AT3G50180, APRR2, CRK37, AT2G37610, AT5G36200, NPR3, UGT84B2, scpl44, PP2C74, AT4G00910, UBC22, AT3G03100,
AT5G39010, AT3G53550, AT4G15120, AT2G13150, IQD29, WDL1, AT2G42030, OFP14, NST1, XXT3, AT1G11540, AT4G15160, AT2G40980, AT2G33815, AT3G24690, AT2G32360, AHG1, SKIP2, AT2G21580, TT16, AT2G43445, TRZ1, AT1G77700, AT5G23710, BRS1,
VOZ1, AT2G04080, AT3G56130, RGXT1, AT2G22940, AT1G47810, AT3G01930, AT4G11160, AT1G52100, MYB17, PHS1, AT2G05914, AT2G42080, AT5G66710, AT3G10595, AT2G16380, AT3G45470, AT4G13110, AT1G71870, AT5G46670, AT2G28080, EDA11, VHA-A2, AT3G26934, AT4G19500,
AT5G66370, AT1G51090, AT4G31630, SDR2, AT2G18196, GolS5, AT3G54000, ALA3, AT5G24010, UBC31, EPF1, AT1G77810, WNK2, WPP2, AT5G35460, CNBT1, RALFL10, FUG1, AT3G11310, AT4G16220, AT1G68620, MYB5, PDF2, AT3G41979, AT5G19890,
MIR822, ECT5, AT1G73200, ABCG23, MES18, AT1G49560, XPO1B, AT2G26120, AT2G24060, AT5G03930, CYP82C4, AT1G73950, TPS14, ABCG25, AT1G53640, AT3G51200, AT2G33640, BRC1, AT3G32180, AT2G18010, ARF19, IQD31, AT4G38310, LCR13, RGTA2,
AT4G36925, AT4G39170, AT3G57340, RAT5, AT4G08640, AT3G01250, AT3G57790, AT2G05220, AT5G55750, AGP24, AT4G20200, TNO1, AT2G07687, AT2G28690, AT3G04250
